# Lumbar hyperlordosis

Organism: Homo sapiens
Source: DisGeNET, all sources
Class: Anatomical Abnormality

Score 0.1 to 0.3 (67):
- ACP5 (acid phosphatase 5, tartrate resistant)
- ACTA1 (actin alpha 1, skeletal muscle)
- ACAN (aggrecan)
- ALX3 (ALX homeobox 3)
- ARSB (arylsulfatase B)
- BGN (biglycan)
- CLCN1 (chloride voltage-gated channel 1)
- COL2A1 (collagen type II alpha 1 chain)
- COL6A2 (collagen type VI alpha 2 chain)
- COL11A2 (collagen type XI alpha 2 chain)
- COMP (cartilage oligomeric matrix protein)
- DAG1 (dystroglycan 1)
- DPAGT1 (dolichyl-phosphate N-acetylglucosaminephosphotransferase 1)
- SLC26A2 (solute carrier family 26 member 2)
- FBN1 (fibrillin 1)
- FGFR3 (fibroblast growth factor receptor 3)
- FUCA1 (alpha-L-fucosidase 1)
- GFPT1 (glutamine--fructose-6-phosphate transaminase 1)
- HSPG2 (heparan sulfate proteoglycan 2)
- IHH (Indian hedgehog signaling molecule)
- LMNA (lamin A/C)
- MATN3 (matrilin 3)
- MYH7 (myosin heavy chain 7)
- TONSL (tonsoku like, DNA repair protein)
- NPR2 (natriuretic peptide receptor 2)
- PLEC (plectin)
- ALDH18A1 (aldehyde dehydrogenase 18 family member A1)
- RMRP (RNA component of mitochondrial RNA processing endoribonuclease)
- RYR1 (ryanodine receptor 1)
- TRAPPC2 (trafficking protein particle complex subunit 2)
- SGCG (sarcoglycan gamma)
- SHOX (SHOX homeobox)
- SON (SON DNA and RNA binding protein)
- SOX5 (SRY-box transcription factor 5)
- TPM2 (tropomyosin 2)
- TPM3 (tropomyosin 3)
- VCP (valosin containing protein)
- PCGF2 (polycomb group ring finger 2)
- NAA10 (N-alpha-acetyltransferase 10, NatA catalytic subunit)
- CHST3 (carbohydrate sulfotransferase 3)
- MFN2 (mitofusin 2)
- MED12 (mediator complex subunit 12)
- POMT1 (protein O-mannosyltransferase 1)
- CLCF1 (cardiotrophin like cytokine factor 1)
- RAB3GAP2 (RAB3 GTPase activating non-catalytic protein subunit 2)
- GMPPB (GDP-mannose pyrophosphorylase B)
- POMT2 (protein O-mannosyltransferase 2)
- SMARCAL1 (SNF2 related chromatin remodeling annealing helicase 1)
- NSDHL (NAD(P) dependent 3-beta-hydroxysteroid dehydrogenase NSDHL)
- GMNN (geminin DNA replication inhibitor)
- PRMT7 (protein arginine methyltransferase 7)
- DYM (dymeclin)
- BCOR (BCL6 corepressor)
- POMGNT1 (protein O-linked mannose N-acetylglucosaminyltransferase 1 (beta 1,2-))
- SELENON (selenoprotein N)
- ARID1B (AT-rich interaction domain 1B)
- HACE1 (HECT domain and ankyrin repeat containing E3 ubiquitin protein ligase 1)
- PIEZO2 (piezo type mechanosensitive ion channel component 2)
- XYLT1 (xylosyltransferase 1)
- DDRGK1 (DDRGK domain containing 1)
- FKRP (fukutin related protein)
- ADAMTS10 (ADAM metallopeptidase with thrombospondin type 1 motif 10)
- POMK (protein O-mannose kinase)
- MYPN (myopalladin)
- ALG2 (ALG2 alpha-1,3/1,6-mannosyltransferase)
- VPS13B (vacuolar protein sorting 13 homolog B)
- ALG14 (ALG14 UDP-N-acetylglucosaminyltransferase subunit)

Score below 0.1, mostly text-mined (25):
SMS RSS ARSD AMH AR CALR CD6 CD38 FTH1 IGFBP7 IL6 LBP LPA SMCP CNTN3 SFPQ TRIM21 TNF EOS TP63 APH1A MOCOS ZC4H2 ZBTB12 IS1

UMLS: C1184923
